miR-141-3p/200a-3p
Mus musculus, TargetScan Mouse

Method: predicted from conserved seed matches in 3' UTRs; 8mer sites are usually the strongest, then 7mer-m8 and 7mer-A1

Predicted targets whose best site is 7mer-1a (99):
- Akirin1 (akirin 1)
- Ank2 (ankyrin 2, brain)
- Arhgap24 (Rho GTPase activating protein 24)
- Ark2n (arkadia (RNF111) N-terminal like PKA signaling regulator 2N)
- Bend4 (BEN domain containing 4)
- Bmp1 (bone morphogenetic protein 1)
- Bnc2 (basonuclin zinc finger protein 2)
- Brms1l (breast cancer metastasis-suppressor 1-like)
- Cacna2d1 (calcium channel, voltage-dependent, alpha2/delta subunit 1)
- Cadm2 (cell adhesion molecule 2)
- Camsap1 (calmodulin regulated spectrin-associated protein 1)
- Ccnt2 (cyclin T2)
- Cdk6 (cyclin dependent kinase 6)
- Cdon (cell adhesion associated, oncogene regulated)
- Cpsf7 (cleavage and polyadenylation specific factor 7)
- Cracd (capping protein inhibiting regulator of actin)
- Dcx (doublecortin)
- Dennd2d (DENN domain containing 2D)
- Dyrk2 (dual-specificity tyrosine phosphorylation regulated kinase 2)
- Egr2 (early growth response 2)
- Eif5 (eukaryotic translation initiation factor 5)
- Epha6 (Eph receptor A6)
- Fbrs (fibrosin)
- Fbxl19 (F-box and leucine-rich repeat protein 19)
- Foxa2 (forkhead box A2)
- Foxp2 (forkhead box P2)
- Fry (FRY microtubule binding protein)
- G3bp2 (G3BP stress granule assembly factor 2)
- Gabarapl2 (GABA type A receptor associated protein like 2)
- Gm5084 (predicted gene 5084)
- Gphn (gephyrin)
- Hipk2 (homeodomain interacting protein kinase 2)
- Hnrnpab (heterogeneous nuclear ribonucleoprotein A/B)
- Jade1 (jade family PHD finger 1)
- Jag1 (jagged 1)
- Jmjd1c (jumonji domain containing 1C)
- Khdrbs3 (KH domain containing, RNA binding, signal transduction associated 3)
- Kif1b (kinesin family member 1B)
- Kmt2c (lysine (K)-specific methyltransferase 2C)
- Kpna4 (karyopherin subunit alpha 4)
- Lifr (LIF receptor alpha)
- Lmod3 (leiomodin 3 (fetal))
- Lrp1b (low density lipoprotein-related protein 1B)
- Lrrc39 (leucine rich repeat containing 39)
- Lrrtm2 (leucine rich repeat transmembrane neuronal 2)
- Maco1 (macoilin 1)
- Maf (MAF bZIP transcription factor)
- Magi2 (membrane associated guanylate kinase, WW and PDZ domain containing 2)
- Mal2 (mal, T cell differentiation protein 2)
- Map3k2 (mitogen-activated protein kinase kinase kinase 2)
- Map3k3 (mitogen-activated protein kinase kinase kinase 3)
- Map3k7 (mitogen-activated protein kinase kinase kinase 7)
- Mapk6 (mitogen-activated protein kinase 6)
- Matr3 (matrin 3)
- Megf9 (multiple EGF-like-domains 9)
- Meis2 (Meis homeobox 2)
- Mphosph9 (M-phase phosphoprotein 9)
- Msantd4 (Myb/SANT-like DNA-binding domain containing 4 with coiled-coils)
- Myo9a (myosin IXa)
- Nck1 (non-catalytic region of tyrosine kinase adaptor protein 1)
- Nelfa (negative elongation factor complex member A, Whsc2)
- Nxph1 (neurexophilin 1)
- Onecut1 (one cut domain, family member 1)
- Pdzd8 (PDZ domain containing 8)
- Peli2 (pellino 2)
- Phf21a (PHD finger protein 21A)
- Plcxd3 (phosphatidylinositol-specific phospholipase C, X domain containing 3)
- Ppp3r1 (protein phosphatase 3, regulatory subunit B, alpha isoform (calcineurin B, type I))
- Prickle1 (prickle planar cell polarity protein 1)
- Ptprq (protein tyrosine phosphatase receptor type Q)
- Qki (quaking, KH domain containing RNA binding)
- Rab30 (RAB30, member RAS oncogene family)
- Rag1 (recombination activating 1)
- Ranbp9 (RAN binding protein 9)
- Rgs7bp (regulator of G-protein signalling 7 binding protein)
- Rnf13 (ring finger protein 13)
- Sass6 (SAS-6 centriolar assembly protein)
- Satb2 (special AT-rich sequence binding protein 2)
- Sema3c (sema domain, immunoglobulin domain (Ig), short basic domain, secreted, (semaphorin) 3C)
- Six1 (sine oculis-related homeobox 1)
- Slc17a6 (solute carrier family 17 (sodium-dependent inorganic phosphate cotransporter), member 6)
- Slc5a3 (solute carrier family 5 (inositol transporters), member 3)
- Sox6 (SRY (sex determining region Y)-box 6)
- Spock2 (sparc/osteonectin, cwcv and kazal-like domains proteoglycan 2)
- Spry4 (sprouty RTK signaling antagonist 4)
- Srm (spermidine synthase)
- Stau2 (staufen double-stranded RNA binding protein 2)
- Svil (supervillin)
- Tcf4 (transcription factor 4)
- Tenm3 (teneurin transmembrane protein 3)
- Tet1 (tet methylcytosine dioxygenase 1)
- Thoc2 (THO complex 2)
- Tmtc1 (transmembrane and tetratricopeptide repeat containing 1)
- Tra2b (transformer 2 beta)
- Trim2 (tripartite motif-containing 2)
- Ubap1 (ubiquitin-associated protein 1)
- Wdr82 (WD repeat domain containing 82)
- Yy1 (YY1 transcription factor)
- Zfp608 (zinc finger protein 608)

Predicted targets whose best site is 7mer-m8 (410):
Pitx2, Tram1, Arhgap23, Cpeb3, Hic2, Esrp1, Marchf1, Sugt1, Trim32, Epn1, Sfpq, Siah1a, Ciao2b, Vps26b, Srek1, Lmo3, Zeb1, Aktip, Med13l, Syt4, Zmat4, Khdrbs2, Dip2b, Garem1, 1700025G04Rik,
Spryd3, Mbnl3, Rbms1, Itsn1, Kpna3, Dcp2, Ttr, Sidt2, Rnf11, Tfap2a, Plxnc1, Slc16a7, Syncrip, Cfl2, Gfod1, Rnf44, Nap1l1, Hoxb5, Suv39h2, Serpinh1, Proser2, Asxl3, Pitpnm3, Stat5b, Tbc1d15,
B3gnt2, Epn2, Rdx, Septin8, Grb2, Mapre2, Spire1, Zyg11b, Csnk1e, Wipf1, Bcl11b, Cep170, Pxk, Ldlrad4, Brd4, Chd9, Pym1, Srp72, Epha5, Tns3, Septin7, Nr2c2, Cacna1e, Stxbp1, Scd2,
Shroom4, Ccdc85c, Cfap97, Aff4, Farp1, Slc23a2, Hnrnpf, Csnk1g1, Snx9, Rabgap1, Wdr26, Acvr2a, Ptp4a1, Kif1c, Arl5b, Ddx5, Lmbr1, Pex13, Mob3b, Tanc2, Ttpal, Arpc5, Cdk8, Dixdc1, Peak1,
Gpm6b, Xrn1, Ccdc80, Tial1, Ino80d, Tnks2, Spred2, Rcor3, A130010J15Rik, Cul3, Mapk1, Cd47, Rasa2, Cnot2, Rab38, Ntn1, Elf2, Atad2b, Tshz3, Preb, Foxn3, Lhx1, Cds2, Synpo2, Itga6,
Snap91, Atp6v1d, Usp9x, St3gal3, H2az1, Ampd2, Zfp36, Pdcd4, Tm4sf1, Lgalsl, Bmal1, Tfrc, Ttbk2, Camsap2, Ncoa2, Zcchc3, Leng8, Jam3, Nrxn1, Sirt1, Atl1, Armh4, Astn1, Scaf8, Csnk1g3,
Sim2, Plagl2, Slc14a1, Agfg2, Rpgr, Erc2, Mttp, Sik1, Tet3, Chst4, Alkbh3, Bclaf1, Bbx, Cdv3, Mynn, Serf2, Pitpnb, Pakap, Parm1, Pcdh8, Wapl, Bmpr1b, Lratd2, Slc30a7, Rtl9,
Slain2, Peli1, Plekha8, Pdzd2, Lhx6, Maml2, Ube2z, Ulk2, Naa60, Tacc2, Acot7, Mpped2, 4921524J17Rik, Dek, Cntn1, Nufip2, Lgi2, Slc25a3, Numbl, Vwc2l, Gja1, Cirsr, Ttyh2, Klhl18, Txnip,
Ing2, Rnf38, Cbx5, Msantd2, Slc10a7, Mtss1, Fbrsl1, Zfp609, Bhlhe40, Krt222, Cnot6, Bahd1, C87436, Nfia, Mdga1, Kcnc2, Zfp239, Cfdp1, Zcchc24, Luc7l3, Dolpp1, Gab1, Nfatc2, Fat3, Stx16,
Cdk17, Hipk3, Dlc1, Src, Ptprz1, Ptpn6, Phaf1, Gpr137c, Gnaq, Gjc1, Zfp516, Zfp618, Kat6b, Mindy3, Uba6, Trim23, Marchf5, Siah1b, Pcnx4, Zbtb21, Pcgf3, Khdrbs1, Apold1, Dpf3, Arcn1,
Faxc, Ark2c, Runx1, Ralgps2, Tmem168, Zfp207, Csf3, Cep72, Stk35, Top1, St3gal5, Stxbp5, Foxn2, Arhgef18, Gli2, Kcnj2, Psmd11, Ccdc6, Slc25a36, Tox3, Ak4, Xkr7, Zmpste24, Celf6, Mbtd1,
Frmd6, Has2, Cnp, Osbpl11, Trp53inp1, Dmxl1, Akap6, Ppp2ca, Grin3a, Atp1b1, Sdf2, Klhdc10, Grin2d, Celf1, Hnrnpr, Zbtb18, Kif21b, C1galt1, Lrrc57, Hoxa11, Pou3f3, Bap1, Fam8a1, Zfand5, Ppt2,
Unkl, Taf12, Prtg, Glrx, Chp1, Elk3, Rheb, Bin1, Rapgef2, Atg7, 9330159F19Rik, Rims1, Sdc2, Kdm2b, Tm9sf4, Tgfbr1, Supt6, Gpr12, Olig3, Pcf11, Npnt, Paqr9, Slc1a1, Slc39a9, Nab1,
Zbtb46, Bcap29, Mtpn, Rbm7, Fem1c, Slc35d1, Hoxc13, Tnpo1, Zfp281, Lpar1, Csnk1a1, Gpr6, Irf2bpl, Csnk2a1, Mbtps2, Nampt, Slc39a10, Ogt, Dlg3, Daglb, Rapgef5, Evi5l, Slc6a20b, Nptx1, Sec11a,
Marchf7, Cdc25a, Rap2c, Zbtb16, Nudcd1, Lpin2, Tns1, Cfap44, Ube3a, Ythdc1, Tgfb2, Mctp1, Atf5, Canx, Hmgb1, Irs2, Foxp1, Pds5b, Egfr, Rora, Strn, Hecw1, Cul4b, Tspan4, Samd8,
Igf2bp2, Fgd4, Snx18, Zfp607a, Foxj1, Rph3al, Gpc2, Fkbp5, Hycc2, Nub1, Cpd, Cdc14b, Ppp2r2a, Commd1b, Cacna1b, Calu, Sipa1l2, Frmd4a, Ankrd50, Lmln, Kctd20, Cep120, Cadm1, Erich3, Sft2d2,
Pten, Prkag1, Rc3h2, Hlf, Rffl, Arfgef2, Elavl2, Nudt12, Fam91a1, Hs2st1

Predicted targets whose best site is 8mer (278):
Tmem170b, Ptch1, Nr3c1, Mrrf, Sost, Marchf6, B2m, Nipal3, Clcn5, Fus, Osbpl6, Urgcp, Dr1, Asxl1, Rtn4rl1, Pou4f1, Bend3, Tmem135, Tmem229b-ps, Phlpp2, Dock10, Wdr44, Dact3, Qser1, E130308A19Rik,
Bace1, Rarb, Ssr1, Cep43, Dstyk, Kmt2a, P2ry1, Map7d1, Ptprd, Tnik, Rnf122, Arid5b, Sobp, Kcnj15, Upk3b, Fbxl20, D16Ertd472e, Map2k4, Jazf1, Yaf2, Klf12, Fhip1b, Sv2a, Crebrf, Myh10,
Ywhaz, Pex5, Esrrg, Cckar, Kbtbd4, Slit3, Cyp26b1, Atp8a2, Atxn1, Aco1, Chd2, Ikzf2, Tbx4, Kcnh7, Sestd1, Fam168a, Agk, Tfap2c, Atp6v1a, Thrb, Mtf2, Ppp1r15b, Arf2, Ankrd44, Gabrg3,
Nop9, Enoph1, Eif4ebp1, Slc6a9, Gbp7, Mnx1, Npas3, Entrep2, Saxo6, Zfr, Evx2, Ak2, Ctnnd2, Pkn2, Tcerg1, Plxna4, Vsig8, Septin11, Ctbp2, Rgs17, G2e3, AW554918, Dync1li2, Schip1, Hmg20a,
Adpgk, Myrip, Rbm12, Trim36, Rybp, Rhobtb1, Dusp3, Lypla1, Glcci1, Pappa, Sorbs2, Gna13, Pcdh9, Phlpp1, Zbtb20, Ppef1, Tmem18, Srcap, Stag1, Zeb2, Sdad1, Drd2, Slc30a1, Phyhipl, Apba2,
Wwtr1, Vezt, Klf6, Gmps, Snx27, Ypel5, Nrp1, Fnip2, Elmod1, C230062I16Rik, Tmem229b, Rnf145, Myadm, Rpa1, Cdk13, Trhde, Nanos1, Acadsb, Mideas, Abi2, Rhpn2, Sptan1, Etnk1, Ldah, Epha7,
Tmed9, E2f3, Itpripl2, Igf2, Chic2, Map7d3, Sytl5, Crlf3, Kctd2, Apbb2, Anp32e, Spag9, Abl2, Fcho2, Plag1, Hint3, Dock4, Hcn1, Kcng3, Tnr, Sox17, Atxn7, Ywhag, Tiam1, Nckap5,
Arhgap1, Kdm4a, Ppp4r2, Ifrd1, Iqsec1, Prkce, Tcf12, Phb2, Rere, Slk, Dcun1d3, Nme1, Reck, Son, Cep15, Pgrmc2, Ppm1e, Exoc5, Nsun3, Dcun1d5, Vcan, Fbxl2, Cyb5a, Memo1, Itga2,
Abhd18, Nsmaf, Dnajc13, Socs7, Pphln1, Fam168b, Adrb1, Esr2, Arrb1, Cdc14a, S100pbp, Cdk19, Lysmd3, Mybl1, Stx2, Bbs10, Ythdf2, Ptprg, Wdfy3, Sesn2, Hipk1, Zbtb34, Fundc2, Me3, Tlcd4,
Tmed5, Kif3a, Sox5, Tnrc6b, Harbi1, Gcnt2, Zdbf2, Tent5c, Cers6, Greb1l, Smc3, Slc7a11, Adipor2, Ifngr2, Wsb2, Clasp2, Foxa1, Hdac4, Atp7b, Rbm33, Cfap20dc, Xpr1, Mme, Mcoln3, Peg3,
Calcr, Ccne2, Dmwd, Lrrc8a, Pde8b, Ndufb9, Mbnl1, Ptpn21, Kcnk5, Zfp644, Sp4, Mib1, Sox11, Myt1l, Prkacb, Lpp, Brd3, Lsamp, Hook1, Gigyf1, Tada1, 4930503L19Rik, Zfp292, Sema6a, Ccdc117,
Ralgps1, Steap2, Gata6
